Organism: Saccharomyces cerevisiae
Source: YeastEnrichr library Pfam Domains 2019
Set type: genes whose proteins contain a domain or belong to a family

Genes (113):
- AKL1 (serine/threonine protein kinase AKL1)
- ARK1 (serine/threonine protein kinase ARK1)
- ATG1 (serine/threonine protein kinase ATG1)
- BCK1 (mitogen-activated protein kinase kinase kinase BCK1)
- BUB1 (protein kinase BUB1)
- CAK1 (cyclin-dependent protein kinase-activating kinase CAK1)
- CBK1 (serine/threonine protein kinase CBK1)
- CDC15 (serine/threonine protein kinase CDC15)
- CDC28 (cyclin-dependent serine/threonine-protein kinase CDC28)
- CDC5 (polo kinase CDC5)
- CDC7 (serine/threonine protein kinase CDC7)
- CHK1 (serine/threonine protein kinase CHK1)
- CKA1 (casein kinase 2 catalytic subunit CKA1)
- CKA2 (casein kinase 2 catalytic subunit CKA2)
- CLA4 (serine/threonine protein kinase CLA4)
- CMK1 (calmodulin-dependent protein kinase CMK1)
- CMK2 (calmodulin-dependent protein kinase CMK2)
- CTK1 (cyclin-dependent serine/threonine protein kinase CTK1)
- DBF2 (serine/threonine-protein kinase DBF2)
- DBF20 (serine/threonine-protein kinase DBF20)
- DUN1 (serine/threonine protein kinase DUN1)
- ELM1 (serine/threonine protein kinase ELM1)
- ENV7 (putative serine/threonine protein kinase ENV7)
- FMP48 (protein kinase FMP48)
- FPK1 (serine/threonine protein kinase FPK1)
- FRK1 (protein kinase FRK1)
- FUS3 (mitogen-activated serine/threonine-protein kinase FUS3)
- GCN2 (serine/threonine-protein kinase GCN2)
- GIN4 (protein kinase GIN4)
- HAL5 (protein kinase HAL5)
- HOG1 (mitogen-activated protein kinase HOG1)
- HRK1 (putative serine/threonine protein kinase HRK1)
- HRR25 (serine/threonine protein kinase HRR25)
- HSL1 (protein kinase HSL1)
- IKS1 (protein kinase IKS1)
- IME2 (protein kinase IME2)
- IPL1 (aurora kinase)
- IRE1 (bifunctional endoribonuclease/protein kinase IRE1)
- ISR1 (putative protein kinase ISR1)
- KCC4 (serine/threonine protein kinase)
- KDX1 (putative protein kinase KDX1)
- KIC1 (putative serine/threonine protein kinase KIC1)
- KIN1 (serine/threonine protein kinase KIN1)
- KIN2 (serine/threonine protein kinase KIN2)
- KIN28 (TFIIH complex serine/threonine-protein kinase subunit KIN28)
- KIN3 (serine/threonine protein kinase KIN3)
- KIN4 (putative serine/threonine protein kinase KIN4)
- KIN82 (putative serine/threonine protein kinase KIN82)
- KKQ8 (putative serine/threonine protein kinase KKQ8)
- KNS1 (serine/threonine protein kinase KNS1)
- KSP1 (putative serine/threonine protein kinase KSP1)
- KSS1 (mitogen-activated serine/threonine-protein kinase KSS1)
- MCK1 (serine/threonine/tyrosine protein kinase MCK1)
- MEK1 (serine/threonine protein kinase MEK1)
- MKK1 (mitogen-activated protein kinase kinase MKK1)
- MKK2 (putative mitogen-activated protein kinase kinase MKK2)
- MPS1 (serine/threonine/tyrosine protein kinase MPS1)
- MRK1 (putative serine/threonine protein kinase MRK1)
- NNK1 (protein kinase NNK1)
- NPR1 (serine/threonine protein kinase NPR1)
- PBS2 (mitogen-activated protein kinase kinase PBS2)
- PHO85 (cyclin-dependent serine/threonine-protein kinase PHO85)
- PKC1 (protein kinase C)
- PKH1 (serine/threonine protein kinase PKH1)
- PKH2 (serine/threonine protein kinase PKH2)
- PKH3 (protein kinase PKH3)
- PRK1 (serine/threonine protein kinase PRK1)
- PRR1 (serine/threonine protein kinase PRR1)
- PRR2 (serine/threonine protein kinase PRR2)
- PSK1 (serine/threonine protein kinase PSK1)
- PSK2 (serine/threonine protein kinase PSK2)
- PTK1 (putative serine/threonine protein kinase PTK1)
- PTK2 (protein kinase PTK2)
- RAD53 (serine/threonine/tyrosine protein kinase RAD53)
- RCK1 (putative serine/threonine protein kinase RCK1)
- RCK2 (serine/threonine protein kinase RCK2)
- RIM11 (serine/threonine protein kinase RIM11)
- RIM15 (protein kinase RIM15)
- RTK1 (putative serine/threonine protein kinase RTK1)
- SAK1 (serine/threonine protein kinase SAK1)
- SAT4 (serine/threonine protein kinase SAT4)
- SCH9 (serine/threonine protein kinase SCH9)
- SCY1 (Scy1p)
- SGV1 (cyclin-dependent serine/threonine protein kinase SGV1)
- SKM1 (putative serine/threonine protein kinase SKM1)
- SKS1 (putative serine/threonine protein kinase SKS1)
- SKY1 (serine/threonine protein kinase SKY1)
- SLT2 (mitogen-activated serine/threonine-protein kinase SLT2)
- SMK1 (mitogen-activated protein kinase SMK1)
- SNF1 (AMP-activated serine/threonine-protein kinase catalytic subunit SNF1)
- SPS1 (putative serine/threonine protein kinase SPS1)
- SSK2 (mitogen-activated protein kinase kinase kinase SSK2)
- SSK22 (mitogen-activated protein kinase kinase kinase SSK22)
- SSN3 (cyclin-dependent serine/threonine protein kinase SSN3)
- STE11 (mitogen-activated protein kinase kinase kinase STE11)
- STE20 (mitogen-activated protein kinase kinase kinase kinase STE20)
- STE7 (mitogen-activated protein kinase kinase STE7)
- SWE1 (tyrosine protein kinase SWE1)
- TDA1 (protein kinase TDA1)
- TOS3 (serine/threonine protein kinase TOS3)
- TPK1 (cAMP-dependent protein kinase catalytic subunit TPK1)
- TPK2 (cAMP-dependent protein kinase catalytic subunit TPK2)
- TPK3 (cAMP-dependent protein kinase catalytic subunit TPK3)
- VHS1 (putative serine/threonine protein kinase VHS1)
- VPS15 (ubiquitin-binding serine/threonine protein kinase VPS15)
- YAK1 (serine/threonine protein kinase YAK1)
- YCK1 (serine/threonine protein kinase YCK1)
- YCK2 (serine/threonine protein kinase YCK2)
- YCK3 (casein kinase YCK3)
- YGK3 (serine/threonine protein kinase YGK3)
- YPK1 (serine/threonine protein kinase YPK1)
- YPK2 (putative protein kinase YPK2)
- YPK3 (putative protein kinase YPK3)

Gene list: Pkinase
